Disease: spastic ataxia 5
Species: Xenopus tropicalis
Database: Alliance of Genome Resources disease annotations
Description: A spastic ataxia that is characterized by early onset of cerebellar ataxia, spasticity, oculomotor apraxia, dystonia and myoclonic epilepsy, has material basis in homozygous mutation in the AFG3L2 gene on chromosome 18p11.
Identifier: DOID:0050944
Synonyms: early-onset spastic ataxia-myoclonic epilepsy-neuropathy syndrome; spastic ataxia 5, autosomal recessive; SPAX5
Parent terms: is a autosomal recessive disease; is a spastic ataxia
Evidence codes: IEA electronic annotation

Associated genes (1):
- afg3l2 (AFG3-like AAA ATPase 2): implicated via orthology, IEA based on AFG3L2 (Hsa)
